Organism: Homo sapiens
Source: MSigDB 2026.2.Hs, GO biological process

Members (9):
- TCF21 (transcription factor 21)
- NIPBL (NIPBL cohesin loading factor)
- SOX11 (SRY-box transcription factor 11)
- RBPMS2 (RNA binding protein, mRNA processing factor 2)
- ID2 (inhibitor of DNA binding 2)
- FGFR2 (fibroblast growth factor receptor 2)
- SIX2 (SIX homeobox 2)
- PDGFRA (platelet derived growth factor receptor alpha)
- FOXF1 (forkhead box F1)

Gene set: GOBP_EMBRYONIC_DIGESTIVE_TRACT_MORPHOGENESIS
embryonic digestive tract morphogenesis
Exact source: GO:0048557
